cysteine-type endopeptidase activator activity involved in apoptotic process
Canis lupus familiaris, Gene Ontology annotations

Binds to and increases the rate of proteolysis catalyzed by a cysteine-type endopeptidase involved in the apoptotic process.

Identifier: GO:0008656
Parent terms: is a peptidase activator activity involved in apoptotic process; is a cysteine-type endopeptidase regulator activity involved in apoptotic process
Aspect: molecular function
Evidence codes: IBA biological aspect of ancestor; IEA electronic annotation

Genes annotated directly (1):
- CTSH (cathepsin H): enables, IBA; IEA

Genes annotated directly: enables, IEA (4):
- APAF1 (apoptotic peptidase activating factor 1)
- BAD (BCL2 associated agonist of cell death)
- CARD8 (caspase recruitment domain family member 8)
- NKX3-1 (NK3 homeobox 1)
